# autosomal dominant keratitis-ichthyosis-deafness syndrome

Organism: Mus musculus
Source: Rat Genome Database disease ontology annotations
Evidence codes: IAGP association of genotype and phenotype; IMP mutant phenotype; ISO sequence orthology

A syndrome characterized by congenital deafness, keratopachydermia and constrictions of fingers and toes that has material basis in heterozygous mutation in the GJB2 gene on chromosome 13q.

Genes annotated directly (1):
- Gjb2 (gap junction protein, beta 2): IAGP from MouseDO; IMP PMID:20926451; IMP PMID:22031297; 9 more

Identifier: DOID:0060871
Synonyms: AUTOSOMAL DOMINANT KERATITIS-ICHTHYOSIS-HEARING LOSS SYNDROME; autosomal dominant KID syndrome; keratitis, ichthyosis, and deafness (KID) syndrome; KID syndrome
Parent terms: is a autosomal dominant keratitis; is a Keratitis-Ichthyosis-Deafness Syndrome
